GO term: SNARE complex disassembly
Species: Candida albicans SC5314
Database: Gene Ontology annotations
Description: The disaggregation of the SNARE protein complex into its constituent components. The SNARE complex is a protein complex involved in membrane fusion; a stable ternary complex consisting of a four-helix bundle, usually formed from one R-SNARE and three Q-SNAREs with an ionic layer sandwiched between hydrophobic layers.
Identifier: GO:0035494
Parent terms: is a protein-containing complex disassembly; part of vesicle-mediated transport
Aspect: biological process
Evidence codes: IBA biological aspect of ancestor

Genes annotated directly (1):
- CAALFM_CR01350CA (uncharacterized protein): involved in, IBA
